Organism: Homo sapiens
Source: Harmonizome dataset COSMIC Cell Line Gene CNV Profiles
Set type: cell line
Association: gene-cell line associations by copy number variation of gene across cell lines
Measurement: copy number variation by microarray

High copy number (163):
SYT4, MIR320C1, RIT2, MIB1, PIAS2, MIR1-2, ELOA3DP, KC6, PSTPIP2, IER3IP1, SLC14A1, SKOR2, PIK3C3, ESCO1, ABHD3, SLC14A2, ELOA3P, ATP5F1A, ARK2N, SIGLEC15, SETBP1, KATNAL2, MIR133A1, HDHD2, SNRPD1,
ELOA2, ARK2C, MIR4319, HAUS1, EPG5, SMAD2, MIR5583-2, GREB1L, PSMA8, MIR5583-1, SS18, ZBTB7C, TAF4B, MEP1B, TPGS2, ROCK1, MIR924HG, RNF138, KLHL14, WBP11P1, MAPRE2, DTNA, RNF125, ZNF396, GALNT1,
ZNF397, SLC25A52, ZNF271P, TRAPPC8, MIR187, ZNF24, ZSCAN30, INO80C, MIR3975, ELP2, SLC39A6, C18ORF21, MOCOS, RPRD1A, RIMS3, ZFP69B, ZNF684, EXO5, ZFP69, SMAP2, COL9A2, TMCO2, ZMPSTE24, PPT1, NT5C1A,
HPCAL4, RLF, CAP1, MFSD2A, PPIE, OXCT2, BMP8B, TRIT1, SMAD4, LOC729950, ELAC1, MEX3C, ME2, LINC01630, DCC, MRO, MAPK4, SKA1, MBD1, MYO5B, CXXC1, SCARNA17, CFAP53, MIR4320, ACAA2,
LOXHD1, C18orf32, OSBPL1A, CABYR, HRH4, RPL17, LIPG, IMPACT, MIR320C2, ST8SIA5, SNORD58B, SNORD58C, SNORD58A, RPL17-C18orf32, MIR1539, SOCS6, CBLN2, MIR4744, LINC00907, DYM, ZNF521, LOC100505776, CD226, RTTN, DOK6,
TMX3, CCDC102B, CTAGE1, KIAA1328, GAREM1, ASXL3, LOC400655, CHST9, KCTD1, AQP4, AQP4-AS1, MIR302F, NETO1, CDH7, DSEL, FHOD3, LOC643542, CDH19, B4GALT6, TTR, LOC284294, GATA6, MIR4741, RBBP8, DSG2,
CCDC178, LOC400654, LINC00305, NOL4, LOC100652770, MIR5011, DSG3, DSG4, DSG1, DSC3, CDH2, DSC2, DSC1

Low copy number (3):
- CREBBP (CREB binding lysine acetyltransferase)
- KAT6B (lysine acetyltransferase 6B)
- ADK (adenosine kinase)

Gene set: NCI-H1963
disease: carcinoma; small cell lung cancer (Cell Line Ontology, CLO_0008034)
